Organism: Aspergillus nidulans FGSC A4
Source: Gene Ontology annotations
Aspect: cellular component
Evidence codes: IBA biological aspect of ancestor

Genes annotated directly (1):
- ANIA_09435 (uncharacterized protein): part of, IBA

GO term: RZZ complex
A kinetochore component required for both meiotic and mitotic spindle assembly checkpoints.
Identifier: GO:1990423
Synonyms: Rod-Zwilch-Zw10 complex
Parent terms: is a protein-containing complex; part of kinetochore
